# Atypical absence seizure

Organism: Homo sapiens
Source: Human Phenotype Ontology gene annotations

An atypical absence seizure is a type of generalized non-motor (absence) seizure characterized by interruption of ongoing activities and reduced responsiveness. In comparison to a typical absence seizure, changes in tone may be more pronounced, onset and/or cessation may be less abrupt, and the duration of the ictus and post-ictal recovery may be longer. Although not always available, an EEG often demonstrates slow (<3 Hz), irregular, generalized spike-wave activity.

Genes with this phenotype in their diseases (38):
- SCN1A (sodium voltage-gated channel alpha subunit 1): Dravet syndrome (ORPHA:33069, frequent); Lennox-Gastaut syndrome (ORPHA:2382, frequent)
- GABRG2 (gamma-aminobutyric acid type A receptor subunit gamma2): Self-limited epilepsy with centrotemporal spikes (ORPHA:1945, very rare); Dravet syndrome (ORPHA:33069, frequent); developmental and epileptic encephalopathy, 74 (OMIM:618396, 2/8)
- CEP85L (centrosomal protein 85L): lissencephaly 10 (OMIM:618873, 1/12)
- SZT2 (SZT2 subunit of KICSTOR complex): developmental and epileptic encephalopathy, 18 (OMIM:615476, 1/3)
- SCN9A (sodium voltage-gated channel alpha subunit 9): Dravet syndrome (ORPHA:33069, frequent)
- DNM1 (dynamin 1): developmental and epileptic encephalopathy, 31A (OMIM:616346, 3/5); Lennox-Gastaut syndrome (ORPHA:2382, frequent)
- KCNMA1 (potassium calcium-activated channel subfamily M alpha 1): Idiopathic Generalized Epilepsy 16 (OMIM:618596, 1/2)
- DARS2 (aspartyl-tRNA synthetase 2, mitochondrial): Charcot-Marie-tooth disease axonal type 2LL (OMIM:621485, 1/1)
- PAFAH1B1 (platelet activating factor acetylhydrolase 1b regulatory subunit 1): Lissencephaly due to LIS1 mutation (ORPHA:95232, occasional)
- HNRNPU (heterogeneous nuclear ribonucleoprotein U): developmental and epileptic encephalopathy, 54 (OMIM:617391, 1/1)
- GRIN2A (glutamate ionotropic receptor NMDA type subunit 2A): Developmental and epileptic encephalopathy with spike-wave activation in sleep (ORPHA:725, frequent); Self-limited epilepsy with centrotemporal spikes (ORPHA:1945, very rare); Landau-Kleffner syndrome (ORPHA:98818, occasional)
- GABRB3 (gamma-aminobutyric acid type A receptor subunit beta3): developmental and epileptic encephalopathy, 43 (OMIM:617113, 2/4); Lennox-Gastaut syndrome (ORPHA:2382, frequent)
- CHD2 (chromodomain helicase DNA binding protein 2): Lennox-Gastaut syndrome (ORPHA:2382, frequent)
- MDGA2 (MAM domain containing glycosylphosphatidylinositol anchor 2): developmental and epileptic encephalopathy 122 (OMIM:621608, 1/1)
- UBE3A (ubiquitin protein ligase E3A): Angelman syndrome due to paternal uniparental disomy of chromosome 15 (ORPHA:98795, occasional)
- GABRA1 (gamma-aminobutyric acid type A receptor subunit alpha1): Dravet syndrome (ORPHA:33069, frequent)
- SCN2A (sodium voltage-gated channel alpha subunit 2): Dravet syndrome (ORPHA:33069, frequent)
- PPP3CA (protein phosphatase 3 catalytic subunit alpha): developmental and epileptic encephalopathy 91 (OMIM:617711, 1/6)
- CUX2 (cut like homeobox 2): Lennox-Gastaut syndrome (ORPHA:2382, frequent)
- CLPB (ClpB family mitochondrial disaggregase): 3-methylglutaconic aciduria type 7a (OMIM:619835, 3/6)
- BAIAP2 (BAR/IMD domain containing adaptor protein 2): developmental and epileptic encephalopathy 120 (OMIM:621468, 1/1)
- SRPX2 (sushi repeat containing protein X-linked 2): Self-limited epilepsy with centrotemporal spikes (ORPHA:1945, very rare)
- AP2M1 (adaptor related protein complex 2 subunit mu 1): intellectual developmental disorder 60 with seizures (OMIM:618587, 2/4)
- TRIM8 (tripartite motif containing 8): focal segmental glomerulosclerosis and neurodevelopmental syndrome (OMIM:619428, 1/5)
- CACNA1A (calcium voltage-gated channel subunit alpha1 A): Lennox-Gastaut syndrome (ORPHA:2382, frequent)
- OTUD7A (OTU deubiquitinase 7A): neurodevelopmental disorder with hypotonia and seizures (OMIM:620790, 1/2)
- SCN1B (sodium voltage-gated channel beta subunit 1): developmental and epileptic encephalopathy, 52 (OMIM:617350); Dravet syndrome (ORPHA:33069, frequent)
- SLC32A1 (solute carrier family 32 member 1): developmental and epileptic encephalopathy 114 (OMIM:620774, 1/4)
- EIF4A2 (eukaryotic translation initiation factor 4A2): neurodevelopmental disorder with hypotonia and speech delay, with or without seizures (OMIM:620455, 1/1)
- ZEB2 (zinc finger E-box binding homeobox 2): Mowat-Wilson syndrome due to monosomy 2q22 (ORPHA:261537, frequent); Mowat-Wilson syndrome due to a ZEB2 point mutation (ORPHA:261552, frequent)
- MAPK10 (mitogen-activated protein kinase 10): Lennox-Gastaut syndrome (ORPHA:2382, frequent)
- NHLRC1 (NHL repeat containing E3 ubiquitin protein ligase 1): Lafora disease (ORPHA:501, occasional)
- KCNT2 (potassium sodium-activated channel subfamily T member 2): developmental and epileptic encephalopathy, 57 (OMIM:617771)
- KCNB1 (potassium voltage-gated channel subfamily B member 1): developmental and epileptic encephalopathy, 26 (OMIM:616056, 1/3)
- EPM2A (EPM2A glucan phosphatase, laforin): Lafora disease (ORPHA:501, occasional)
- CACNB4 (calcium voltage-gated channel auxiliary subunit beta 4): episodic ataxia type 5 (OMIM:613855, 1/9); epilepsy, idiopathic generalized, susceptibility to, 9 (OMIM:607682, 1/11)
- PCDH19 (protocadherin 19): PCDH19 clustering epilepsy (ORPHA:714652, occasional); Dravet syndrome (ORPHA:33069, frequent)
- CRELD1 (CRELD disulfide isomerase 1): Jeffries-Lakhani neurodevelopmental syndrome (OMIM:620771, 1/18)

Identifier: HP:0007270
Synonyms: Atypical absence; Atypical absence seizures; Atypical petit mal seizures
Parent terms: is a Generalized non-motor (absence) seizure
